# RPS9

Organism: Homo sapiens
Source: Enrichr library huMAP
Set type: proteins that physically interact with the named protein or belong to its complex
Resource: http://proteincomplexes.org/

Genes (11):
- FAU (FAU ubiquitin like and ribosomal protein S30 fusion)
- RPL21 (ribosomal protein L21)
- MTHFD1L (methylenetetrahydrofolate dehydrogenase (NADP+ dependent) 1 like)
- RPL27A (ribosomal protein L27a)
- RPL3 (ribosomal protein L3)
- PES1 (pescadillo ribosomal biogenesis factor 1)
- RPS5 (ribosomal protein S5)
- DDX47 (DEAD-box helicase 47)
- RPF2 (ribosome production factor 2 homolog)
- G3BP1 (G3BP stress granule assembly factor 1)
- RIOX2 (ribosomal oxygenase 2)
